GO term: monoamine transmembrane transporter activity
Species: Caenorhabditis elegans
Database: Gene Ontology annotations
Description: Enables the transfer of monoamines, organic compounds that contain one amino group that is connected to an aromatic ring by an ethylene group (-CH2-CH2-), from one side of a membrane to the other.
Identifier: GO:0008504
Parent terms: is a active transmembrane transporter activity
Child terms with annotated genes: dopamine:sodium symporter activity (2); serotonin:sodium:chloride symporter activity (2); monoamine:proton antiporter activity (3)
Aspect: molecular function
Evidence codes: IEA electronic annotation

Genes annotated directly (1):
- dat-1 (Sodium-dependent dopamine transporter): enables, IEA

Further genes annotated to more specific terms (4):
cat-1, mod-5, vpat-1, unc-17
